Organism: Homo sapiens
Source: Probes & Drugs

Targets (6):
- LEF: biochemical pActivity 5.5
- TSHR (thyroid stimulating hormone receptor): biochemical pActivity 4.7
- LMNA (lamin A/C): biochemical pActivity 7.0
- PTGS2 (prostaglandin-endoperoxide synthase 2): inhibitor; drug target
- PTGS1 (prostaglandin-endoperoxide synthase 1): inhibitor; drug target
- MAPT (microtubule associated protein tau): biochemical pActivity 4.5

Compound: NAPROXEN SODIUM
